triosephosphate isomerase deficiency
Rattus norvegicus, Alliance of Genome Resources disease annotations

A glucose metabolism disorder that is characterized by chronic haemolytic anaemia, cardiomyopathy, susceptibility to infections and severe neurological dysfunction, and has material basis in the triosephosphate isomerase enzyme (TPI1) gene inherited as an autosomal recessive trait.

Identifier: DOID:0050884
Synonyms: TPID; triose phosphate-isomerase deficiency
Parent terms: is a congenital nonspherocytic hemolytic anemia; is a glucose metabolism disease
Evidence codes: IEA electronic annotation

Associated genes (3):
- Tpi1 (triosephosphate isomerase 1): implicated via orthology, IEA based on TPI1 (Hsa), TPI1 (Sce), Tpi (Dme), Tpi1 (Mmu)
- Tpi1l1 (triosephosphate isomerase 1 like 1): implicated via orthology, IEA based on TPI1 (Hsa), TPI1 (Sce), Tpi (Dme), Tpi1 (Mmu)
- Tpi1l2 (triosephosphate isomerase 1 like 2): implicated via orthology, IEA based on TPI1 (Hsa), TPI1 (Sce), Tpi (Dme), Tpi1 (Mmu)
